Organism: Homo sapiens
Source: ChEA3 tissue library, heart
Content: genes co-expressed with the factor in samples of this tissue

Co-expressed genes (300):
RP11-62L10.1, PRAMEF10, PRAMEF30P, SPATA31E2P, RP13-346H10.2, SAGE4P, TUBB1P1, MKRN6P, RP11-556I14.3, CT45A6, OR1X1P, RP11-59E19.3, AC011233.2, UQCRHP1, RP11-472F14.4, SLC7A15P, SDCBP2P1, DNAI2, CRYGB, RPL21P110, OR9R1P, NDUFS5P5, OR8B8, RP11-963H4.2, RP11-5A11.1,
SMCO4P1, PRAMEF11, RP3-510O8.3, RP11-392E22.3, NEU2, RSL24D1P9, HMGB3P19, OR5A1, RP1-276J11.3, RP11-1277H1.3, TRIM60P5Y, USP9YP20, CCNYL3, RP11-738O11.9, PRELID1P2, OR10H5, VN1R8P, DEFB125, TRMT112P4, RP11-240G22.1, HMGB1P36, OR11I1P, AC110754.3, RP11-432M8.2, RP11-432M8.5,
OR2T12, RFPL4AP6, RP11-56P9.11, RP11-20B24.3, RP11-817O13.1, RCC2P1, RP11-959F10.6, RP5-965K10.3, OR52S1P, MS4A13, DSCR4, AC092646.2, RP11-93H10.1, AE000660.4, AC092638.2, IFNA11P, TEKTL1, MTCO3P4, SLC29A4P2, RP11-175I17.6, RNF6P1, USP17L16P, MED15P5, KRT8P30, RP4-592A1.4,
RP11-159H20.3, RBM22P6, FAM90A23, DEFB134, RPL12P48, RP11-424E7.3, ZNF965P, RP11-64C12.9, RP11-151H2.1, RP4-560B9.6, CR769776.3, AC027124.2, RP11-471N19.1, OR10G8, OR4D6, ISCA1P2, ZNF705CP, HNRNPFP1, RP11-561C5.7, ARIH2P1, CHCHD4P2, VN1R7P, RP11-314N2.2, IGHVII-31-1, ARL6IP1P1,
IGBP1P3, RP1-127L4.10, ANKRD66, RP11-377K22.2, TRAV23DV6, RPL23AP62, NLRP4, OOSP2, AC097533.1, MED28P5, KRT17P1, RP11-56L13.4, RP11-313E19.1, RP11-272G22.2, SUN5, AC073310.4, FGF3, RP11-548K12.7, TUBB4BP3, GLULP3, LIPK, RP11-316E14.2, HPRT1P2, PEBP1P1, BOLA3P4,
UQCRBP2, RPL7P2, TRAV1-1, TSPY2, CTB-180A7.8, OC90, NEUROD6, RP11-612J15.3, LUZP4, DYTN, TAAR9, SPINT3, AC092421.1, BOLA2P1, RP11-728D14.6, RPL26P3, FMO8P, IGHVIII-20-2, OR5BD1P, SLC9A3P1, AMY1C, RP11-431K24.2, TSPY13P, OR8D2, DASS-23B5.2,
RP11-490D19.11, OR8C1P, CRISP1, OR52J1P, TRBV15, PAGE1, HIGD1AP1, RP4-604G5.3, AC018693.5, UBE2DNL, IGHV1OR15-4, RP11-361C13.1, ASS1P9, UBTFL1, RP11-93O17.1, CRYGA, OR5D17P, KRTAP11-1, RP11-284L19.1, TRGVA, LALBA, MPC1L, CYCSP35, RP11-274M17.2, MTND4LP31,
RP11-736G13.2, CYLC1, ANKRD54P1, RP11-605F14.2, CTD-3233P19.7, C1QL1P1, CTD-2358C21.2, MSANTD2P1, RFPL4AP7, RP11-432M8.6, RP11-536C10.10, RP11-643N23.1, RP5-964H19.2, ZACNP1, XAGE1B, AF238380.8, OR5BL1P, TRIM77BP, CST9LP1, CTB-47B8.4, RP11-218D6.3, LCE6A, AC245015.1, RP11-158O16.1, TRDJ1,
AC012497.2, AC016908.1, ACE3P, AL591704.9, B3GNTL1P2, BOD1P2, BSNDP4, CA5AP1, CDY18P, COTL1P1, CTC-661I16.2, CTD-3051L14.13, ELL2P2, FAM90A8, HMGN2P22, IGLV3-24, MTCYBP1, OR10X1, OR2P1P, OR2T2, OR4A13P, OR4C11, OR4K16P, OR51V1, OR52E2,
OR7A15P, PRAMEF9, PYHIN5P, RARRES2P5, RNASE12, RP1-172B20.6, RP11-118E9.1, RP11-118G23.4, RP11-144A16.4, RP11-149P14.1, RP11-163O19.1, RP11-219H23.1, RP11-21G20.4, RP11-32D4.1, RP11-346K17.3, RP11-432M8.15, RP11-467I20.5, RP11-528A4.3, RP11-56P9.10, RPL37P4, SLC16A14P1, TAS2R16, ELOCP24, TRAV11, TRIM64DP,
UBE2V1P4, UBTFL7, USP9YP34, OR4A3P, AC079395.1, RP11-197P3.1, CST8, UBE2Q2P9, CYCSP53, DEFB105A, OFD1P12Y, OR52E3P, RP11-474L11.3, RPS29P13, RP11-373D7.1, RP11-575G13.3, PRYP1, RP4-801G22.3, CDCA4P3, TRBV6-7, RP11-163O19.16, RP4-799G3.2, MRM3P2, BPIFB6, OR5BC1P,
OR1D4, RP11-321E2.2, RP11-379K17.2, ARF1P3, DUTP5, RP5-1193P9.4, OR1E3, GRPEL2P1, RP11-542E6.3, RP11-344L13.1, OR9Q2, AC016727.3, CYP2C58P, BTG3P1, RP11-955H22.4, KRT18P50, AP000936.5, TRIM51HP, H1-8, KRTAP8-1, RP11-1109M24.12, ODF1, AKAP8P1, SPAG11A, RP11-32A1.2

Transcription factor: FEV (FEV transcription factor, ETS family member)
